Organism: Rattus norvegicus
Source: Alliance of Genome Resources disease annotations
Evidence codes: IEA electronic annotation

Associated genes (1):
- Magt1 (magnesium transporter 1): implicated via orthology, IEA based on MAGT1 (Hsa)

Disease: X-linked immunodeficiency with magnesium defect, Epstein-Barr virus infection, and neoplasia
A T cell deficiency that is characterized by CD4 lymphopenia, severe chronic viral infections, and defective T-lymphocyte activation in males and has material basis in X-linked inheritance of mutations in the gene encoding magnesium transporter-1 (MAGT1).
Identifier: DOID:0080319
Synonyms: XMEN
Parent terms: is a lymphoproliferative syndrome; is a X-linked recessive disease; is a disease of cellular proliferation; is a Epstein-Barr virus infectious disease; is a autoimmune disease; is a lymphopenia; is a combined T cell and B cell immunodeficiency
